resistance to chemicals: normal (myriocin)
Candida albicans SC5314, Candida Genome Database phenotype annotations

Parent terms: is a resistance to chemicals: normal

Genes whose perturbation gives this phenotype (2):
- KSR1 (3-dehydrosphinganine reductase): null, homozygous diploid, classical genetics PMID:16431155
- PKH3 (protein kinase): null, homozygous diploid, classical genetics PMID:37561787
